positive regulation of fat cell proliferation
Gallus gallus, Gene Ontology annotations

Any process that activates or increases the rate or extent of fat cell proliferation.

Identifier: GO:0070346
Synonyms: positive regulation of adipocyte proliferation; positive regulation of adipose cell proliferation; up regulation of fat cell proliferation; up-regulation of fat cell proliferation; upregulation of fat cell proliferation
Parent terms: is a positive regulation of cell population proliferation; is a regulation of fat cell proliferation
Regulates: positively regulates fat cell proliferation
Child terms with annotated genes: positive regulation of white fat cell proliferation (1)
Aspect: biological process
Evidence codes: IEA electronic annotation

Genes annotated directly (1):
- PID1 (phosphotyrosine interaction domain containing 1): involved in, IEA

Further genes annotated to more specific terms (1):
VSTM2A
